# Megakaryocytopenia

Organism: Homo sapiens
Source: Human Phenotype Ontology gene annotations

A reduced count of megakaryocytes.

Genes with this phenotype in their diseases (9):
- GNA14 (G protein subunit alpha 14): Tufted angioma (ORPHA:1063, occasional)
- HOXA11 (homeobox A11): radioulnar synostosis with amegakaryocytic thrombocytopenia 1 (OMIM:605432)
- KIF15 (kinesin family member 15): braddock-carey syndrome 2 (OMIM:619981, 1/1)
- MPL (MPL proto-oncogene, thrombopoietin receptor): congenital amegakaryocytic thrombocytopenia (OMIM:604498)
- NHEJ1 (non-homologous end joining factor 1): Cernunnos-XLF deficiency (OMIM:611291, 1/1)
- SLC30A7 (solute carrier family 30 member 7): ZIEGLER-HUANG SYNDROME (OMIM:620501, 2/2)
- SLC7A7 (solute carrier family 7 member 7): Lysinuric protein intolerance (ORPHA:470, occasional)
- WAS (WASP actin nucleation promoting factor): Wiskott-Aldrich syndrome (OMIM:301000, 1/1)
- ZNFX1 (zinc finger NFX1-type containing 1): immunodeficiency 91 and hyperinflammation (OMIM:619644, 1/4)

Genes in whose patients this phenotype was looked for and not seen (1):
- FYB1 (FYN binding protein 1): thrombocytopenia 3 (OMIM:273900, 0/4)

Identifier: HP:0005548
Synonyms: Megakaryocytes decreased in bone marrow
Parent terms: is a Abnormal megakaryocyte morphology
